crescentic glomerulonephritis
Drosophila melanogaster, Alliance of Genome Resources disease annotations

A syndrome of the kidney that is characterized by a rapid loss of renal function involving severe injury to the kidneys' glomeruli, with many of the glomeruli containing characteristic glomerular crescents (crescent-shaped scars).

Identifier: DOID:13139
Synonyms: RPGN
Parent terms: is a acute proliferative glomerulonephritis; is a syndrome; is a rapidly progressive glomerulonephritis
Evidence codes: IEA electronic annotation

Associated genes (3):
- Magi (magi): marker via orthology, IEA based on Magi2 (Rno)
- mTor (mechanistic Target of rapamycin): implicated via orthology, IEA based on Mtor (Rno)
- Jra (Jun-related antigen): marker via orthology, IEA based on Jund (Rno)
